GO term: response to UV-C
Species: Bos taurus
Database: Gene Ontology annotations
Description: Any process that results in a change in state or activity of a cell or an organism (in terms of movement, secretion, enzyme production, gene expression, etc.) as a result of a UV-C radiation stimulus. UV-C radiation (UV-C light) spans the wavelengths 100 to 280 nm.
Identifier: GO:0010225
Synonyms: response to germicidal ultraviolet light stimulus; response to germicidal ultraviolet radiation stimulus; response to shortwave ultraviolet light stimulus; response to shortwave ultraviolet radiation stimulus; response to UV-C light stimulus; response to UV-C radiation stimulus
Parent terms: is a response to UV
Aspect: biological process
Evidence codes: IEA electronic annotation; ISS sequence or structural similarity

Genes annotated directly (2):
- BCL3 (BCL3 transcription coactivator): involved in, ISS; IEA
- DCUN1D3 (defective in cullin neddylation 1 domain containing 3): involved in, ISS; IEA

Genes annotated directly: involved in, IEA (4):
- WRN (WRN RecQ like helicase)
- YY1 (YY1 transcription factor)
- MAP3K4 (mitogen-activated protein kinase kinase kinase 4)
- POLH (DNA polymerase eta)
